Factor: Sin3A (A1Z927)
Organism: Drosophila melanogaster
Source: GTRD 18.06
Method: at least one ChIP-seq meta-cluster of the factor in the promoter, -1000 to +100 bp from the transcription start site

Bound genes (1796):
Amph AnxB9 mRpS30 PGRP-LD MAN1 CG7484 su(sable) Cdc6 Bmcp fmt TTLL12 Glys fs(2)ltoPP43 SecS CG1440 fwd Glg1 ko Fkbp39 Mt2 CG6051 Clc Setx dsh ATPsyndelta
CG5742 car IntS8 CG13398 CG17681 Rabex-5 Catsup P5CDh1 Grip84 Abi CG6324 CG6695 CG7218 Sfmbt CG12909 CG9667 alphaSnap CG6073 dmpd Prosalpha7 asRNA:CR45008 Sf3a2 CG9609 CycA CG9205
APP-BP1 Rm62 CG31626 sktl CG6712 RpL34b Lrch Ubc4 Atg3 Roc2 kuz CG4645 FBgn0264751 Ns3 CG31220 CR33222 MCU CG33672 lncRNA:CR44517 IFT52 CG4452 Rilpl mRpL42 Ptp10D asRNA:CR44960
CtsL1 Jwa Spase22-23 CG3408 c11.1 sl Asx daed Socs16D CG33203 Pgant35A Irbp18 CG1307 CG4119 WASp Pi3K21B Vps39 tok trsn Ifrd1 CG13501 hppy Gmd porin FBgn0028974
Arpc4 Caf1-180 Spindly Su(dx) SmD1 Brd8 CG9302 Ypel CG7692 FBgn0032361 CG1275 Lrrk Set CG32264 Patsas sgg CG34163 z esc FBgn0021818 Dus2 l(2)k10201 mip40 bcn92 sced
cort CG10336 Neb-cGP Hsp68 Bap170 CG30096 janB sau Ercc1 Taldo CG12576 CG10859 CG31516 CG14764 promL Sf3b1 HisRS PRAS40 CaBP1 CG34288 Ero1L CG10738 Las CG9630 Evi5
wmd Fim RpL17 Dsor1 CG12016 lectin-22C CG9257 Diap1 CHOp24 vsg CG4041 Prosbeta2R2 mAcon1 TppII DNAlig1 CG14435 CG42496 Hrd3 CG1662 CG4911 Usf CG8788 eEF1gamma Vlet S6KL
asRNA:CR44169 CG17202 CG9951 CdGAPr bigmax CG42258 RpS8 Wdr33 FBgn0038421 HP1c Try29F stx udd mahj rpk Pngl CG4612 CG7646 CG11699 SelG CG13531 CG14043 CG7065 CG4686 PGAP1
Akap200 CG7879 Myt1 CG6951 Sf3b6 ICA69 CG4853 Corin INPP5E shi CG43345 spen hop Rab35 Vps52 CG44001 rho-7 Axs tth elm prod CG42391 CG6729 CG30496 EloA
Rala CG1309 CG33932 Rab5 Chrac-16 CG4972 Gale Lerp cyr lncRNA:CR43144 CG2701 RnrS CG14683 dop spn-B PIG-T beta'COP Ripalpha fln CG10274 raskol Rbp1 msl-1 CG13151 snoRNA:Or-CD11b
CG32022 da LRR par-6 CG30394 CG12384 lncRNA:CR46119 Sry-alpha tmod Nt5c TfIIA-L dUTPase rb Fsn RpS26 scaRNA:MeU5-G38 CG6686 EMC3 Ogdh CG10802 CG15117 Nemp Pex1 l(3)05822 Skp2
Sms ThrRS Gbeta76C Mbs Rop B4 achi Socs36E CG5199 gcl eIF4G2 Usp14 mh Irp-1B tej Stat92E cuff SdhA Golgin104 Psf3 KrT95D MAPk-Ak2 Rab26 RpL18 CG3847
CG8834 kra Crag Pdss2 CG32856 CSN7 CG34396 CG3907 Graf pre-mod(mdg4)-W Mov10 CG17233 Cisd2 twin Paf-AHalpha TH1 Pgi FBgn0086082 Rpn5 TTLL4B SF2 stc GluProRS CG31635 CG43367
FBgn0086047 qtc CG8064 CG8765 Pih1D1 ATPsynO CG3253 CG3618 Vps36 CG11122 mRpL27 rtv CG32176 G9a l(3)04053 BuGZ Sin3A CG8043 CG17574 GCC185 Fibp MRP Sec8 Hydr1 CG11593
RhoBTB CASK KLHL18 Uhg8 aux Nufip ckn CG14339 ND-SGDH Oatp30B PSMG1 dos CG1824 CG33792 Zif Psf2 GstO1 CG4282 SdhC vir Svip CG8526 SMC2 CG18213 mbf1
Trs23 CG2698 CG2246 Dgp-1 Noa36 Map205 CG2182 Sting UGP CG9084 Dpy-30L1 Ssu72 Clic CG7600 eag CG4338 SmF CG45086 CG42699 CG42455 polo CG10353 CG17834 Pka-C1 pre-mod(mdg4)-H
FoxK Daxx Mvk RpS23 Creld CG5339 CG10137 RpL27 CG42724 Hr96 TTLL4A Tsp42Ee ArfGAP1 mRpL33 CG10445 Tango6 CG9577 Caper MED6 CG2611 SkpA ND-MWFE CG5104 Mob4 Atac3
Rab23 TfIIEalpha Csk sncRNA:CR43603 Non1 CG12084 CG6674 lbk sicily CG14767 p47 Syx7 gro Liprin-beta Smyd5 crp Tbc1d22 Hs6st mir-9384 Pglym78 Sgt1 AspRS ca FBgn0052226 Ssl1
LSm7 sima CG7029 Ndc80 CG14834 CtsB CG8097 CG32147 CG15435 Dlc90F CG4360 CG42588 Sirt2 CG44000 CG6426 Prosbeta3 CG10376 mio CG15099 Tlk pre-mod(mdg4)-Y CG3631 Uev1A wap Nubp2
puml Mef2 pico RpS19a CG45069 Ndfip tRNA:Leu-TAA-2-1 cl Naa80 COX7B Ufd1 CG9674 CG6204 MCTS1 Dredd Sik3 E(Pc) CG7382 CG11170 Jasper CG31650 Rab30 crok gammaCOP rhea
ref(2)P CG18661 rut Agpat4 MICU1 Der-1 AP-1sigma Membrin Glo1 RpL6 Hou BthD pre-mod(mdg4)-J RpL37-1 IntS10 Syx1A sowah mei-S332 Polr1D CG8507 DPCoAC CG14244 CG15912 Spt5 CG3065
Rab3GAP1 CG7110 Mau2 Pfrx snoRNA:U49:66Da PolrMT Rab2 CG1416 CG31122 trio CG2972 PTP-ER lncRNA:CR44078 CG31229 CG9215 mge CG5674 Phf7 wake CG1529 IntS6 Tim10 pre-mod(mdg4)-V CG42488 Gug
CG10343 Cog4 ntc ben TM9SF2 EMC5 Pi3K92E Ice1 Taf7 MFS15 sfl mTerf3 grp asRNA:CR44962 RpL23 rux Noc3 Rrp5 Lhr Pex3 Rad60 lute Su(var)3-3 CG8089 prd1
CG7706 brat CG42371 hob TyrRS Abp1 FBgn0036125 COX5B Mhcl RpL18A yem FBgn0022772 cert goe Sgf11 Ufl1 mRpL3 Dp Irc Trf4-1 VhaPPA1-1 rumi Nhe3 CG34164 Gar1
SMC6 Pask Vps60 snoRNA:U49:66Db lace CG3281 Galphaq heix GC1 pre-mod(mdg4)-AD CG1671 asRNA:CR46005 Jupiter CG5916 CG6961 asRNA:CR45925 CG6454 Mettl5 AP-1gamma Rok csw GXIVsPLA2 HP5 CG32263 mRpS11
CG13192 Klp3A CG9062 CG12091 CG32075 Rcd5 Dlish iPLA2-VIA rgr GatB Tctp mRpL11 pbl Pc Miro DIP2 CG13625 Brca2 Fatp1 pug cv CG9344 CLIP-190 CG15743 CycD
Miga snoRNA:Psi18S-1295 Dg Nup37 Etl1 CG1360 Orai CG1463 CG9166 sturkopf Atg2 CG6983 Su(var)3-7 flw CG12698 CG7544 Ptpmeg Bre1 Snp DnaJ-60 snoRNA:Or-aca2 C3G Gem2 Rtel1 CDK2AP1
CG1161 hyx CG5290 CG9752 Ubr1 ssp3 RpL7-like cpa MTF-1 CG9004 RhoGEF3 BtbVII Spc105R asRNA:CR45305 Hira CG13001 CG10555 ND-13A asl CG11444 CG14645 OXA1L CG10616 l(2)k01209 Sym
Art3 Ciz1 l(2)k05819 PpD3 CG13917 CG11857 JMJD7 Neos loco Pgam5 CG12081 Buffy SsRbeta pit Smox CG12010 lili IntS3 CG13850 CR15345 Atg18b dco loj CG17328 CG10053
CG11200 MED16 Trap1 CG44088 Pmi Dlip2 CG2691 asRNA:CR44019 CG6144 CG4036 GPHR JhI-21 BRWD3 Ctr9 tRNA:Trp-CCA-2-4 Rpp20 Herc4 U4-U6-60K Nelf-A eff mir-9380 Vps26 jagn l(3)76BDm l(2)05714
Xxylt FBgn0035707 Syx6 CkIIbeta fs(1)h RhoGAP68F Ttd14 CG4364 mia chif CG15011 mRpL47 Cortactin muc NaPi-III cactin Tbcd Kdm5 CG9135 CG17977 ras pix Atg9 mir-308 Sf3a1
tra Unc50 opm Brr2 Nca Coq9 Rme-8 pre-mod(mdg4)-Z SmE Galphai CG8026 defl Spn MESK2 fand rswl Alp1 CG17127 Vps2 CG11052 CG6195 CG9304 hiw ND-B18 CG10151
Sou slgA HDAC4 CG42306 CG13220 coro step snoRNA:Psi28S-1175a CG10098 Taf6 CG2906 Nse1 Tmf UQCR-14 HtrA2 PIG-C FBgn0053199 Tpt Dlic Krn tefu CG5180 Nnf1a P5cr-2 Tomosyn
CG15386 Nup93-1 CG1582 RN-tre snoRNA:Me28S-G2173 spas Pp4-19C CG13667 RpLP2 nudC mdu Mtmr6 mei-41 Cp110 Dis3 Mlc-c CG31957 CG6191 mib1 CG42568 mRpS21 AdipoR CG45085 Srp9 asRNA:CR45874
Nt5a mir-4974 mRpL37 CG14312 S Not1 EMC2A Nopp140 Klp67A hng1 EMC1 XNP THADA aurB Dpm3 M6 Alh Rab8 CG15160 CG3652 ana3 CG10904 atos cav CG8950
CG4942 Eip63E snoRNA:Me28S-C2645a CG33111 CG46281 Rca1 Drp1 Pdp SCCRO4 CG13784 syd regucalcin Deaf1 endos CG3505 snoRNA:Psi28S-1232 CG1116 Bx SNRPG rngo CG7376 lncRNA:CR44392 Hmt4-20 Iru Pef
mam ReepA pre-mod(mdg4)-G pre-mod(mdg4)-P CG7536 CG42497 CG5504 Ptp61F FBgn0031842 CG9875 boi CG2116 Droj2 r-l CG1513 Khc-73 lmgB CG2218 CG7564 EloB sra Usp12-46 Rbp1-like RpS27A vret
Cf2 Axud1 Bsg ast HSPC300 Cont Lpt ppl Aldh-III pre-mod(mdg4)-C Hyls1 CG9992 Srp54 qm CG8155 CG10516 simj Drak mir-982 Plod vnc skd FBgn0033356 SamDC Fs(2)Ket
pzg FBgn0015393 Cyfip CG6470 botv Nmda1 frc sol Pat1 Ip259 CycB3 Rim2 Idh3b Cpsf160 CG5823 emb CG4598 Naprt CG8031 Fem-1 Usp32 Lsm12a neur bys CG31125
ClpP pasi2 CG13339 Tango2 Elp4 CG1371 CG7556 Bap55 CG9467 Pof aPKC Dpm1 Cpes Cul3 Tmep CG11596 CG5114 Frl mRpL23 eIF3m Nurf-38 amx baz snoRNA:Or-CD11c Plap
Isha Nup153 bbc Tim8 FBgn0028336 Ttc19 p24-1 IntS4 qkr58E-1 lqfR RpS27 r Kdm3 CG9727 RNaseZ CG6724 ssh gig Rpn6 ATPsyngamma CR43158 Rab40 RanBPM RpL14 CG2186
Dab Brms1 trx lncRNA:CR43808 CG4502 Psi snoRNA:Psi28S-2562 CG7639 wkd twf rin CG16972 Usp5 Arf6 Elp5 mdy Sps1 CG34231 Patj atms Rpt2 CG12945 osi indra SH3PX1
CG3548 CG7772 CG8671 Nmnat asRNA:CR43898 Npc1a Klp10A Fib dob Pp2B-14D Mettl3 Zw10 pre-mod(mdg4)-U Hers pcs CG31041 CG7506 Tgi hrm Afti Fak TM9SF3 Tsp42Ed geminin arr
lds Bro CG9044 anchor mus301 CG4049 Epp CG3662 pre-mod(mdg4)-L CG43739 CG13599 CG2909 Vha100-2 CG42526 mRpS23 asf1 CG15701 lncRNA:CR44986 Nop60B Rtnl2 spi CG17746 CG17249 Fbxo42 CG11964
JIL-1 asRNA:CR44982 park Nle CG5445 CG34376 CG4455 snoRNA:gcl-a CG3337 mad2 CG18259 p23 Fbxl4 Arms snoRNA:Or-CD8 ave CG4806 Aduk CG12659 barc Csp mrj Tsp39D Serinc Bin1
hts vimar CG5543 Chi Lnpk RpL8 CG15533 BCL7-like Trx2 Mks1 CG8677 Nelf-E Pect CG3634 CG32767 Ube3a CG10286 CG10466 Uch-L5 Vha16-1 cyst Pka-C3 Exo84 CG33095 fy
Alg9 CG7379 pre-mod(mdg4)-X PolQ vlc Vps4 Syx17 px if HINT1 Rrp1 asRNA:CR42254 Arl8 RpS6 Sec61gamma asRNA:CR45257 CG6610 CenG1A DCP1 Polr2F Bdp1 slim Nup154 spag Cdc7
CG11414 Ube4B ScsbetaA Pop1 UbcE2H CG7997 Nrg CG10804 ZnT86D CG33635 mRpS10 Egm Opbp g Tab2 CG34150 zpg CG8814 Daao1 CG1637 Pp1alpha-96A HnRNP-K MICU3 dj-1beta CtBP
Taf9 c12.1 CG11504 lncRNA:CR45632 lncRNA:CR46257 CG10984 FBgn0037010 Gint3 CG5359 Tcs3 Sap30 Nrx-IV NELF-B CG12112 Scgbeta tweek RpS16 Targ3 fs(1)Yb Art8 Ugt36A1 l(1)G0004 UQCR-C2 scra AP-2alpha
bchs CG11882 jb CG17186 hpo Pex19 l(3)psg2 CG6420 mir-995 CG43867 Uhg3 woc SNF4Agamma CG15445 su(w[a]) CG3045 RtGEF CG14710 RhoGAP15B pum Hat1 CG8173 asRNA:CR45612 asp aurA
CG7453 conv CG12702 mthl2 asRNA:CR44989 CG4332 Nmt Rcd-1 shg CG42374 Polr2A Paip2 Zip99C CR45315 Nup205 COX6B FBgn0263740 CG17002 Nup214 Klc CG17065 siz mys NFAT CR44383
Fpgs1 hyd MED27 Oga htt La mod(mdg4) Cks85A CG43346 Sema2a Mapmodulin pll CG33995 SerT CG10874 Hgsnat eIF1A Prp19 TAF1C-like CG11050 CG14352 Asciz Prosbeta7 ATbp Hmu
Spn88Eb CG10055 tacc CG8132 fl(2)d Ythdc1 CG4896 alien deltaCOP pre-mod(mdg4)-B PIG-A PrBP Ino80 Ide hpRNA:CR18854 Srrm1 ND-B17 CG12194 CG5273 Enoph CG11723 Hr39 sofe Lztr1 pre-mod(mdg4)-I
ND-ASHI timeout EMC6 CG9154 snoRNA:Psi18S-1275 CG4239 Pi3K68D nsl1 CG4610 FBgn0263755 Brf Ent1 unc-119 IntS12 CCT2 CG4611 Piezo GlcAT-S fax CG44286 pns CG15208 Ptp69D CtsL4 msn
CG11807 CG7115 CG11755 TfIIA-S Nak Vamp7 CG3085 CG3008 Rab39 pre-mod(mdg4)-AE CG14561 CG10576 CG12155 CG32221 CG33158 colt Mms19 CG14200 Hph ari-2 CG2003 Cdc50 Ppcdc noi CG8323
CG2818 CG8298 Cdk2 Coq4 Vps50 CG9784 S1P CG7044 CG3104 Lrr47 Tom7 CG32202 mRpS17 CG8613 Acbp1 tank CG15120 rump CG3792 Ent2 CG7766 sky FBgn0265193 CG13605 Sec3
Srp14 ck CG7148 HIPP1 FBgn0267727 Chro Pgant1 CG10674 sun Akt CtsF Iswi lap PIG-N CG6583 ppk29 Septin1 ena CG1943 Ocrl Vha26 CG11362 CG31955 AP-1-2beta Rpn11
muskelin Mcm5 ncm RpS20 CG7747 CG33228 janA cact plx CG7369 CG9107 CG7220 cno Cbp20 atl solo Ada3 mRpL22 CG1598 RpL7 a6 Mpcp2 gammaTub23C IFT57 CG17162
CG13484 CG5149 CG4318 CG31224 CG12213 dia mir-3645 nuf pre-mod(mdg4)-AB Tnpo Gk2 eIF1 Trc8 CG1103 Kmn2 CG32280 CG12948 PGAP5 sick CG6650 MESR4 VhaM9.7-b CG11999 eEF5 Rpn13
CG10731 Men-b Rab7 scny SMC1 CG4294 bif unk CG10898 Arp10 Tsc1 Chd1 mthl1 CG10565 baf Sry-beta HisCl1 ATPsynF Txl Cp190 yata CG15514 CG15387 mkg-p NUCB1
eIF3l Ddrgk1 unc Rpt3 RIC-3 scramb1 CG5913 RluA-2 CG34133 PIG-Wb ash1 drongo Set8 Prp16 alph Incenp Ntf-2 foi RpL9 pre-mod(mdg4)-T e(y)3 crc CG5746 dx Root
l(2)05287 CG17271 Phs Psn CG14971 CG3808 Mondo CG3735 Hsc70-4 Sirt4 mRpL34 CG30389 CG5116 sbr Tpc1 CG9933 Usp10 Pka-R1 Tpst norpA Srp19 Atxn7 Kr-h2 CG8188 Nab2
Dpm2 Tim9a snoRNA:Or-CD11a Tango10 Ype row PIG-B Ctl2 Mcr RhoGAP71E mRpL2 RpL28 mRpL14 CG6511 Rpt6 Vrp1 dmrt93B CG18659 Pep ebi CG3626 Lac CG7656 CSN6 Ras64B
twr Doa CG7332 CG30020 CG9030 Jarid2 qkr58E-2 CG13295 Nup62 fz4 Nedd4 CG42788 CG12974 Cox17 snoRNA:Me28S-C2645c levy CG15528 Art1 Ravus eIF4E1 RpS21 CG43954 CG46280 amrt nbs
CG34308 alpha-Man-Ia CG11523 pad ncd Rh4 ksh CG3226 ZAP3 CG31922 Elp1 MED25 mir-303 Vps8 bic CG46311 I-2 Bem46 snoRNA:229 CG4080 lncRNA:CR45463 wts SuUR lin CstF64
Nipsnap CG4572 Ku80 eIF3k CalpA Phm CG1344 Rhau vas CG33679 snoRNA:Me28S-C2645b PIG-Z CG8281 CG11127 alphaTub84D snRNP-U1-C CG8399 Trm7-32 Ssrp CG1105 Hrb98DE jvl su(f) Secp43 eIF2Bepsilon
crol velo Aptx CG3223 Rbf2 CkIalpha pkaap CG14223 zf30C nst Kat60 ATPsynE Pgls koi FBgn0058178 FBgn0038639 Lasp CG12093 CG11307 dom CG11398 CG9776 FucT6 CG18809 Uba2
CG1492 BI-1 CG5355 Acn CG34132 sds22 CG6565 Cds mtd sordd1 heph FBgn0030294 CG1965 vap PTPMT1 TfIIS squ Ppat-Dpck RpL7A msb1l Arc42 Sec61alpha dre4 Ge-1 chm
Polr2E Cchl CG13185 Prx2 tea CG3500 MED22 lncRNA:CR44895 c12.2 Swip-1 CG10581 ubl CG8176 CG45088 Max Usp1 peng Ssadh pre-mod(mdg4)-K ND-42 CG5439 Pde11 CG31021 lncRNA:CR44556 CG3534
l(3)87Df CG3163 CG45101 mask CG8839 CG33096 CG12024 Rrp46 gudu Ns1 ND-B8 Cul4 pre-mod(mdg4)-E trc Ulp1 CG8520 AMPdeam Klp31E CG13630 TMEM216 COX8 Madm Syx18 alc CG10979
Ets97D RpL37A wac Msp300 Atg13 Pten CG5885 CG10467 Zdhhc8 CG12237 RpS29 CG5569 betaCOP CG11617 Sec16 Usp2 mld CG30156 ND-B15 CG3556 CG11141 Rbfox1 RtcB lig adp
CG11396 Ziz Mic26-27 Tbc1d15-17 CG14995 pod1 Trmt6 Rtnl1 CG15525 Br140 Tsp26A gukh STUB1 Aef1 lmgA Prosalpha6 CG6791 Pal1 nSMase Srp68 CG3038
